# ZNF324 (zinc finger protein 324)

Organism: Homo sapiens
Source: ChEA3, Enrichr query co-occurrence library
Content: the 300 genes that most often appear with the factor in gene lists submitted for enrichment analysis

Co-occurring genes (299):
EGR1 BHLHE40 NCOA3 HHAT HOOK2 FEM1C ZNF446 JUNB FOS DDIT4 PDPK1 LRIG1 JUN CHD6 SRCAP ZNF324B MRTFA CTDSP2 PXDN KHSRP TRIM28 PKN1 ABCB1 ITM2C MLF2
MYC RHOB CDKN1A PLPPR3 PLEC GDF15 GADD45B ADM GNPDA1 BTG2 SLC1A5 DUSP12 ISG20 RARA ZFP36 IRS2 DUSP5 VSIG2 KLHL21 DNAJB1 DPYSL2 ID1 ARHGEF2 PFKFB3 TRAF3
BANP OSER1 CELSR1 ZNF408 KLF4 PDXK DDIT3 FASN TXNIP SGK1 TM7SF2 POLR1G PPP1R15A IRF1 DDR2 MIDN MKNK2 KLF10 ID3 CIC ZNF48 AURKB ID2 TNFRSF12A NEURL1
CBX4 JUND RGS16 CEBPD PRNP MZF1 ZBTB45 SERTAD1 TSC22D3 RNASE12 SMIM29 ZFP36L2 COLEC11 HYAL1 DUSP6 MNT ZNF646 KDM6B RGS2 CEBPB PCDHB16 RBM14 ULK1 TRIM8 HMOX1
CITED2 SPHK1 PTGS2 TRIB3 PRKCSH IRF2BP1 NFKBIA AGO2 CHAC1 KDM4B LSR PIP5K1C PHLDA1 ARID3A ATF3 GADD45A IER2 C1D SOX4 IER5 FOSB CCND1 ABR ZNF629 SESN2
FSCN1 IRF7 STK11 LONP1 ZNF672 NCOR2 CIRBP HECA CADPS2 ETF1 GATAD2A TNFAIP3 ST3GAL1 PTP4A3 ZBTB40 LGALSL INTS5 NAPSA ATP13A1 ZNF574 MELTF LENG8 DUSP4 DLEC1 ATP2A3
ARRDC3 TRIB1 BCL6 NXF1 SLC43A2 BCL3 MCL1 HOOK1 DHRS3 MEPCE SLC7A5 PITRM1 MICAL1 MAFF EPRS1 FOSL2 FIZ1 PGAP3 NR4A1 SNAPC4 HSPB1 KMT2B ZFPM1 PPP1R10 LCOR
IRF2BPL VPS18 CXCR4 HDAC4 PGF ZNF213 TINAGL1 BMAL1 KLF6 BRD2 SMAD7 DEDD2 RHOBTB2 TCIRG1 ZBTB48 DNPEP THBS1 KLF2 FADS1 PLK2 MYH9 IER3 FOSL1 WDR74 FRAT2
ZNF584 HIRA EFNA1 MTHFR ZNF8 POLR1B YRDC NFIX SREBF1 SLC1A4 IFRD1 MGRN1 GATD3 FZR1 MAFB PKM ZNF579 ATOSA EPHA2 DUSP8 CTSD ARID5B USP36 ZNF444 PMEPA1
TRAF4 SBNO2 CDK9 AHDC1 CORO1A MID1IP1 TBCD COL1A1 SOX9 ZNF416 ZSWIM8 BTBD2 ZNF707 SERPINB8 UBC DHX34 JUP MAFG AHNAK2 MARCKSL1 KLF13 CLPTM1 SCAF1 NCLN KCTD12
ZC3H12A EFNA2 NR4A2 SLC35C1 THBS3 NOL6 CXCL10 DHX8 LTBP4 BAG3 LPAR2 RBM15B DVL2 F2R ZNF784 NPPC CRY2 CPNE1 RERE ARID1A CORO2A SYTL2 ZNF628 KCTD15 CYTH2
ILF3 FZD2 HGS ZMIZ1 PITPNM1 RELA ZNF669 OSGIN1 ELL CYP21A2 ARID5A ZBTB17 MXD4 FBXO46 USF2 UPP1 CKB TFAP4 PIGU TENT5C CCNG2 RELB FBXL19 WDR6
